GO0007346 regulation of mitotic cell cycle
Rattus norvegicus, miEAA, miRWalk GO mature

microRNAs (3):
rno-let-7a-5p, rno-miR-18a-5p, rno-miR-208a-3p
